# regulation of saliva secretion

Organism: Macaca mulatta
Source: Gene Ontology annotations
Aspect: biological process
Evidence codes: IEA electronic annotation

Any process that modulates the frequency, rate or extent of the regulated release of saliva from a cell or a tissue.

Genes annotated directly (2):
- FGF10 (fibroblast growth factor 10): involved in, IEA
- OPRK1 (opioid receptor kappa 1): involved in, IEA

Further genes annotated to more specific terms (2):
NEUROG1 TIFAB

Identifier: GO:0046877
Parent terms: is a regulation of digestive system process; is a regulation of body fluid levels; is a regulation of secretion
Regulates: regulates saliva secretion
Child terms with annotated genes: negative regulation of saliva secretion (2)
